# PMC4122406-pone.0104158.s012.pdf-1-TCF21 TCF21

Organism: Homo sapiens
Source: Enrichr library Rummagene transcription factors
Set type: gene sets mined from supplementary tables of open-access papers
Resource: https://rummagene.com/

Genes (62):
ABR, AEBP1, ALOX5, ALPL, APOA5, BASP1, BMP6, BMPER, BRSK2, BTBD6, CBS, CFH, CH25H, COX7A1, CSF3R, CTBP2, CXCL5, CXCL6, EFEMP1, EGR2, ENG, EOMES, ESR1, FES, FEZ1,
FYN, GFOD1, GFPT2, GIMAP5, HAND2, HCN4, HEXIM1, HOXA4, ID4, IGFALS, ITGA9, KCNJ10, LAG3, LGALS3BP, LRAT, PLAT, PRKAR2B, RAC2, RASGRP2, RASSF2, RCN3, RECK, RRAD, SFRP5, SGCB,
SLC7A5, SNAI1, SYT9, TGFBR3, TMEM25, TNK2, TSLP, UGT3A1, UGT3A2, VSX1, WASF3, ZBTB16

Study: PMC4122406
